# ZNF286B (zinc finger protein 286B (pseudogene))

Organism: Homo sapiens
Source: ChEA3 tissue library, urinary
Content: genes co-expressed with the factor in samples of this tissue

Co-expressed genes (300):
TMEM191C, SUZ12P1, GUSBP2, XKR5, C2orf92, FER1L5, ZNF969P, LRRC74BNL, SCIMP, DET1, RSU1P2, ZNF785, IFT38, SLC68A1, CCDC200, ZC3H12B, ZNF765, ZNF345, SLC71A3P, RP11-52B19.10, AC156455.2, AC025335.1, RP11-466F5.6, SMIM8, ZNF19,
CROCCP3, TTC5, TMEM231, MOCS3, ZC3H10, MRPS31P5, RP11-680E19.1, UBE2Q2P1, SEPTIN7P2, ATP6AP1L, FRRS1L, CHFR, RP3-449O17.1, GPR37L1, PIGL, PKD2L2, USP49, ADAMTS7P4, SLX4, TIMM23B, RP1-283E3.4, IQCC, MED6, UBOX5, ZNF583,
KNOP1, SIGLEC10, RSPH10B, RP11-849H4.2, PHKG1, HMGN2P46, SRARP, SUGT1, C10orf143, SERHL2, NANOS1, NYAP2, DCUN1D2, RAD9B, C20orf204, AAMDC, CEP41, LILRA5, EFCAB11, TCTN2, VENTX, KPNA6, ALKBH6, PDE11A, ZNF829,
TNFRSF13C, DFFB, SPECC1L-ADORA2A, DUSP19, ZNF383, ALG14, NKAP, METTL16, SLC25A51, P2RX7, MKRN3, PGA4, AC093642.5, PHLPP2, ARIH2, DNAL1, BRI3BP, VDAC1P8, PHKG2, ZNF891, ZNF596, ERCC4, OAZ3, TPTE2P2, ZNF761,
CTD-2026D20.3, HAUS5, AFG3L1P, DCP1A, ZNF778, GTF2IP7, ZNF605, GTF2IP12, CARD14, BMS1P1, SSUH2, CCDC157, OPRD1, SLC50A1, CCDC32, RP11-506B6.7, ZNF566, RPAIN, CICP16, SHQ1, CROCCP2, L3MBTL2, HAUS2, SMG1P7, CENPBD1P,
RP11-848P1.9, SCAND2P, LRRC37BP1, PRRT3, CH17-472G23.2, RP11-6B6.3, ZNF714, METTL6, RBM48, TRMT44, ZMYND10, AC007040.11, ZNF578, JRK, ST3GAL2, CD33, TMEM266, ZNF273, ZNF548, CHST6, LILRA2, HAPSTR1, SPDYE15, AC005154.7, RRN3P1,
CTD-3105H18.18, SLC25A34, Z97634.3, COG8, GALNT16, CWF19L1, ZNF154, RP11-551L14.4, NKAPP1, SCLY, BPIFB9P, ZNF549, CCDC180, CHRNB2, RP11-252A24.2, CHST12, LRRD1, PIGBOS1, MDS2, AC129778.2, CHRNA5, ZNF550, METTL17, ZNF674, RP11-586D19.1,
BCLAF3, ACSL6, SLC25A45, ARHGAP11B, DNAAF1, KCNJ14, ZC3H6, HSD17B13, SLC25A18, RP11-69H7.2, ZNF382, TIRAP, NUDT3, SSTR2, WASHC2EP, ZNF283, MAPKAPK5, SIGLEC11, FAM184B, ZNF813, DGCR8, OVOS2P, NOL12, MRLN, DIS3L,
A1BG, FAM227A, RP11-6L6.2, MLIP, TRIM41, EMG1, TPTE2P6, SBF2, LRIG2, TPH1, SUGT1P3, ZNF8, RP11-212P7.1, NCBP3, TNFSF14, ZNF385C, SENP8, RSPH10B2, POLR1HASP, KIAA1614, TPTEP1, GPN2, ZNF20, CATIP, OR7E126P,
LRCH3, RP11-244E17.1, ZNF850, UQCRHL, C3orf62, THAP9, ZKSCAN7, KRABD4, ALG10, RP11-226E21.4, SMIM31, ING5, FAM153B, RNFT2, TLCD3B, RAB28P5, ZNF268, FAM74A4, LLNLF-187D8.1, UBE2Q2P2, ZNF546, ZNF793, RPS6KB2, KRT18P7, SVOP,
FSD2, PGA3, LINC02210, AARSD1, ADAT1, ZNF839, NRDE2, MORN3, C15orf61, C16orf95, MNT, RP11-574K11.31, FAM161B, BEND3P3, IBA57, ORC6, LINC00680, RP11-465B22.3, TMEM209, ZBTB8B, TEN1-CDK3, PIGB, GTF2IRD2, RILPL1, AMD1P4,
LINC01347, CA5B, ZNF483, IRGQ, PEX5L, MTO1, ALX3, RNF32, PARGP1, ZNF567, DNAAF4, ARIH1, ZNF568, CNOT10, MYO15A, CASP8AP2, ZNF774, BRD3OS, SEC14L4, PSPN, FAM153CP, HERC2P4, ZBTB35, ABCB9, ZNF790
